Set: acetyltransferase complex
Species: Homo sapiens
Database: Harmonizome dataset GO Cellular Component Annotations 2015
Description: A protein complex which is capable of acetyltransferase activity. (Gene Ontology, GO_1902493)
Link: http://amigo.geneontology.org/amigo/term/GO:1902493
Set type: cellular component

Genes (92):
ELP3, JADE1, TAF10, USP22, YEATS2, SGF29, NAA20, JADE2, EPC1, MORF4L1, TAF6L, SUPT7L, TADA1, MSL3, KAT2A, EP300, SUPT20H, SUPT20HL2, BRD1, YEATS4, ATXN7L3, NAT16, TADA2B, KANSL3, EP400,
MBIP, ACTB, HCFC1, RUVBL1, ING5, RUVBL2, NAA30, TAF6, NAA10, SAP130, ING4, MRGBP, OGT, BRD8, KAT14, TAF9B, KAT6B, TRRAP, ING3, TAF9, TAF7, CREBBP, MSL1, TADA2A, ZZZ3,
JADE3, ELP1, TAF2, MAP3K7, BRPF1, TADA3, NAA11, TAF5, KAT2B, NAA16, EPC2, NAA15, KANSL1, ELP4, ENY2, PHF20, KAT6A, MSL2, SUPT3H, KAT8, MCRS1, MEAF6, TAF4, NAA50, KAT5,
ACTL6A, NAA38, POLE3, BRPF3, TAF5L, WDR5, TAF12, POLE4, NAA35, UBAP2L, KANSL1L, USP51, DMAP1, KANSL2, KAT7, ELP2, DR1
